Organism: Candida dubliniensis CD36
Source: Gene Ontology annotations
Aspect: molecular function
Evidence codes: IEA electronic annotation

Genes annotated directly (1):
- CD36_85260 (uncharacterized protein): enables, IEA

GO term: fatty acid elongase activity
Catalysis of the reaction: a very-long-chain acyl-CoA + H+ + malonyl-CoA = a very-long-chain 3-oxoacyl-CoA + CO2 + CoA. This reaction is the first (condensation) step of the four-step fatty acid elongation cycle in the endoplasmic reticulum that extends fatty acids of C-16 or longer with an additional 2-C unit.
Identifier: GO:0009922
Synonyms: elongation of very long chain fatty acids activity; ELOVL; very-long-chain 3-ketoacyl-CoA synthase; very-long-chain 3-oxoacyl-CoA synthase; very-long-chain beta-ketoacyl-CoA synthase
Parent terms: is a acyltransferase activity, transferring groups other than amino-acyl groups
